Organism: Homo sapiens
Source: Harmonizome dataset DisGeNET Gene-Disease Associations
Set type: disease
Association: gene-disease associations curated from genetic association studies
Measurement: genetic association by data aggregation from genome-wide association and other genetic association studies

Genes (12):
BCL2, PGR, SMUG1, BRCA1, BRCA2, ERBB2, TP53, MT-CO2, CYP19A1, CHEK2, TARBP2, MDM2

Set: Prognostic Breast Cancer Ajcc V11
Link: https://www.disgenet.org/browser/0/1/0/C4528588
